GO term: formin-nucleated actin cable organization
Species: Aspergillus nidulans FGSC A4
Database: Gene Ontology annotations
Description: A process that results in the assembly, arrangement of constituent parts, or disassembly of a formin-nucleated actin cable.
Identifier: GO:0110009
Parent terms: is a actin filament bundle organization
Child terms with annotated genes: formin-nucleated actin cable assembly (1)
Aspect: biological process
Evidence codes: IEA electronic annotation

Genes annotated directly (1):
- sac6 (fimbrin): involved in, IEA
